adenylate cyclase inhibitor activity
Macaca mulatta, Gene Ontology annotations

Binds to and decreases the activity of adenylate cyclase.

Identifier: GO:0010855
Parent terms: is a cyclase inhibitor activity; is a adenylate cyclase regulator activity
Aspect: molecular function
Evidence codes: IBA biological aspect of ancestor; IEA electronic annotation

Genes annotated directly (1):
- ADGRV1 (adhesion G protein-coupled receptor V1): enables, IBA

Genes annotated directly: enables, IEA (4):
- GNAZ (G protein subunit alpha z)
- GRM7 (glutamate metabotropic receptor 7)
- RGS2 (regulator of G protein signaling 2)
- GNAI1 (G protein subunit alpha i1)
